Organism: Rattus norvegicus
Source: Gene Ontology annotations
Aspect: biological process
Evidence codes: IEA electronic annotation; ISO sequence orthology

Genes annotated directly (6):
- Syvn1 (synoviolin 1): involved in, ISO
- Spi1 (Spi-1 proto-oncogene): involved in, IEA; ISO
- Kit (KIT proto-oncogene receptor tyrosine kinase): involved in, ISO
- Irf2bp2 (interferon regulatory factor 2 binding protein 2): involved in, IEA; ISO
- Fnip1 (folliculin interacting protein 1): acts upstream of or within, ISO
- Spib (Spi-B transcription factor): involved in, ISO

Further genes annotated to more specific terms (21):
Abl1, Atm, Atp11c, C2, Cd24, Cfb, Foxp1, Lrrc8a, Mir106a, Mir17, Mir18a, Mir19a, Mir19b1, Mir19b2, Mir20a, Mir92a1, Mir92a2, Rag1, Rag2, Tnfsf13b, Traf3ip2

GO term: immature B cell differentiation
The process in which a precursor cell type acquires the specialized features of an immature B cell.
Identifier: GO:0002327
Synonyms: immature B lymphocyte differentiation; immature B-cell differentiation; immature B-lymphocyte differentiation
Parent terms: is a B cell differentiation
Child terms with annotated genes: pre-B cell differentiation (18); transitional stage B cell differentiation (3)
